Transcription factor: SNAPC4 (small nuclear RNA activating complex polypeptide 4)
Species: Homo sapiens
Database: ChEA3 tissue library, innate immunity
Content: genes co-expressed with the factor in samples of this tissue

Co-expressed genes (300):
SF3A2, FBRSL1, SETD1A, CTD-2369P2.12, SAMD10, DAZAP1, PRTN3, SNRNP70, MAZ, ELANE, U2AF2, KMT2B, WASH7P, LRP3, SRM, CNOT3, TRIR, MROH6, UBALD1, ISL2, KMT2D, PRR14, NBEAL1, MBD6, AC009065.1,
ATXN2L, MAP2K7, ANO7, RP11-274B21.2, KRI1, LLNLR-304A6.2, SNRPA, RNF44, ZBTB7A, PRRT4, RP11-259G18.2, TAF10, REXO1, RPL28, MYC, WIZ, BAHCC1, BRD4, RP11-1259L22.2, MPO, KNOP1P4, PRR12, PPRC1, CHERP, FOXP4,
SF3B4, PABPN1, FBXL19, DDX39B, RP11-802O23.4, ERF, GIGYF1, AL589743.1, FAM193B, GS1-184P14.2, ZNF865, MGRN1, BANF1, RP11-384K6.6, NFIC, GSK3A, RP11-392E22.9, MLLT1, NPRL3, MS4A3, ARHGDIA, SUMO2P14, CICP16, KRTAP4-16, BICRA,
AGAP6, CAPN15, SETD1B, CDH24, METTL26, PPP1R35, TBC1D10B, NTNG2, CPSF1, SETD6, AC004057.1, JMJD8, IRF2BP1, SYMPK, CRTC2, LY6G5B, FBRS, FIZ1, RAB40C, MTATP6P1, REXO4, SUPT6H, DEFA1, RPS26P6, SLC25A10,
ADGB, SRRT, OLIG1, WDR90, CEL, CEBPE, RPL27A, ZNF580, POM121C, DDX11, PAM16, PRR22, CRTC1, SPDYE5, USP36, NPIPB5, PHF12, RNF126, RP11-231C14.4, PVRIG2P, PMS2P3, CTB-63M22.1, POM121, MT-CO2, CACTIN,
SF1, EPX, MRPL4, SPDYE22P, NCOR2, RP11-291L22.9, OLIG2, FBXO46, CIC, HCFC1, SFSWAP, SMIM43, PTX4, KHSRP, DHX34, ZNF444, RNPS1, GATAD2A, RPS2, ZMIZ2, TERT, SRCAP, NPIPB3, DUS1L, AL365181.1,
RPL27, AZU1, NOC4L, NOC2L, BOP1, TAF1C, PRRC2A, FAM193A, LENG8, CEBPZOS, CLASRP, RAD23A, RP11-206L10.2, RP11-96J15.1, ORM2, D2HGDH, RPL37, OR7E94P, NPIPB11, RP3-521E19.3, SCRIB, ADM5, CTDP1, SAMD4B, NOP14,
ANKRD13D, KLHL17, PPAN-P2RY11, RP1-85D24.3, ANKRD18A, OR7E38P, SART1, CSNK2B, RECQL4, CLK2, FAM229A, DUXAP9, RP11-379K17.9, RPS17, PRCC, DOT1L, AC021876.4, HNRNPA1P68, LRCH4, GTF2IP20, PUS1, MRPL2, PRDM15, MEN1, ZNF598,
MT-ND1, PPAN, DDA1, FOSL1P1, TMEM201, RPS28, EP400, XRCC3, CSNK1G2, MPZ, GLI4, INO80B, HDGF, GTF2IP12, MYPOP, TRIM28, ATP5MF, ATG4B, RFX1, NACC1, FBL, RP3-405J10.2, RPF2, MTCO1P28, MTND2P28,
CDK11A, SAP25, TONSL, RAB11B, CPSF7, OTUD5, POLR2J3, PITX1, TRIB1, RP11-359P18.7, TJAP1, HSF1, RBMS2P1, KCTD13, ARID1A, TMEM86B, NUCB2, MED15, INO80E, MLLT6, FAM157A, RPL37A, AC141586.5, PTPN23, RP11-466H18.1,
PMS2P10, MBD1, ATF4, ARG1, ATAD3A, NDOR1, PA2G4, AC083855.5, HNRNPA1P76, RWDD4P2, PUM3, TMEM259, MT-ND2, MEF2D, SERTAD4BP, STRN4, MOSPD3, NOP53, P2RY2, DGKZ, H2AX, KLF3P1, RP11-759F5.1, LRP5L, RP11-1007J8.1,
MIF, UBE2G2, DBF4B, GARS1, EIF3B, ZNF628, PRKCSH, CDK11B, FGFRL1, SPDYE16, QTGAL, OR7E128P, PRG2, RAVER1, LYAR, SH2B1, GATD1, UBAP2, GTF2IP13, SCAF1, BAG6, ZNF692, SRRM1, IGF2BP1, RPL23A
